Structure: intrinsic nerve plexus
Species: Mus musculus
Database: Alliance of Genome Resources curated wild-type expression
Identifier: EMAPA:35446
Parent terms: part of enteric nervous system
Child terms with annotated genes: myenteric nerve plexus (45); submucous nerve plexus (4)
Aspect: anatomical structure

Genes expressed here (4):
- Nos1 (nitric oxide synthase 1, neuronal): (TS26, immunohistochemistry) PMID:15609086
- Nos3 (nitric oxide synthase 3, endothelial cell): (TS26, immunohistochemistry) PMID:15609086
- Ret (ret proto-oncogene): (TS27, RNA in situ) PMID:25839327
- Syp (synaptophysin): (TS26, immunohistochemistry) PMID:19100728

Further genes annotated to more specific terms (43):
- Adam22 (a disintegrin and metallopeptidase domain 22)
- Adam23 (a disintegrin and metallopeptidase domain 23)
- Atp9a (ATPase, class II, type 9A)
- Calca (calcitonin/calcitonin-related polypeptide, alpha)
- Chat (choline O-acetyltransferase)
- Chrna3 (cholinergic receptor, nicotinic, alpha polypeptide 3)
- Chrna4 (cholinergic receptor, nicotinic, alpha polypeptide 4)
- Chrna7 (cholinergic receptor, nicotinic, alpha polypeptide 7)
- Chrnb2 (cholinergic receptor nicotinic beta 2 subunit)
- Chrnb4 (cholinergic receptor, nicotinic, beta polypeptide 4)
- Dpysl2 (dihydropyrimidinase-like 2)
- Elavl3 (ELAV like RNA binding protein 3)
- Elavl4 (ELAV like RNA binding protein 4)
- Emilin3 (elastin microfibril interfacer 3)
- Fabp7 (fatty acid binding protein 7, brain)
- Gfap (glial fibrillary acidic protein)
- Gfra1 (glial cell line derived neurotrophic factor family receptor alpha 1)
- H1f10 (H1.10 linker histone)
- Hint1 (histidine triad nucleotide binding protein 1)
- Hoxa5 (homeobox A5)
- Htr2b (5-hydroxytryptamine (serotonin) receptor 2B)
- Kit (Kit proto-oncogene receptor tyrosine kinase)
- Lgi4 (leucine-rich repeat LGI family, member 4)
- Mapk10 (mitogen-activated protein kinase 10)
- Mapt (microtubule-associated protein tau)
- Nos2 (nitric oxide synthase 2, inducible)
- Oprm1 (opioid receptor, mu 1)
- Pbx3 (pre B cell leukemia homeobox 3)
- Pcp4 (Purkinje cell protein 4)
- Pde2a (phosphodiesterase 2A, cGMP-stimulated)
- Phox2a (paired-like homeobox 2a)
- Rgma (repulsive guidance molecule family member A)
- Rgmb (repulsive guidance molecule family member B)
- Rpsa (ribosomal protein SA)
- S100b (S100 protein, beta polypeptide, neural)
- Slc17a5 (solute carrier family 17 (anion/sugar transporter), member 5)
- Slc18a3 (solute carrier family 18 (vesicular monoamine), member 3)
- Slc1a4 (solute carrier family 1 (glutamate/neutral amino acid transporter), member 4)
- Sox10 (SRY (sex determining region Y)-box 10)
- Tub (TUB bipartite transcription factor)
- Tubb3 (tubulin, beta 3 class III)
- Uchl1 (ubiquitin carboxy-terminal hydrolase L1)
- Wnk1 (WNK lysine deficient protein kinase 1)
